Relations of Homo sapiens FBXO3 in curated interaction databases, through Pathway Commons

FBXO3 interacts with AIRE (BioGRID) [PMID 27365398]; ARIH1 (BioGRID) [PMID 27565346, 33961781]; ARSG (BioGRID) [PMID 33961781]; ATG9B (BioGRID) [PMID 33961781]; AURKB (BioGRID) [PMID 31586073]; BACH1 (BioGRID) [PMID 31257023]; BMPR1B (BIND) [PMID 15761153]; CALHM4 (BioGRID) [PMID 33961781]; CALML3 (BioGRID) [PMID 33961781]; CCNF (BioGRID) [PMID 36114006]; CDC73 (BioGRID) [PMID 27462432]; CFAP410 (BioGRID) [PMID 32891887]; CIT (BioGRID) [PMID 31586073]; COPS5 (IntAct/BioGRID) [PMID 21145461]; COPS6 (IntAct) [PMID 21145461]; CRYBG1 (BioGRID) [PMID 33961781]; CUL1 (IntAct/BioGRID) [PMID 18809579, 21145461, 29103612, 32891887, 33961781, 36044955]; CUL3 (IntAct/BioGRID) [PMID 21145461, 35563538]; CUL4A (IntAct) [PMID 21145461]; DCP2 (BioGRID) [PMID 24778252]; DSG4 (BioGRID) [PMID 33961781]; DUSP10 (BioGRID) [PMID 28675297]; DUSP14 (BioGRID) [PMID 33961781]; EFTUD2 (BioGRID) [PMID 28515276]; EGLN3 (BioGRID) [PMID 26972000].
FBXO3 interacts with EP300 (BioGRID) [PMID 18809579, 24530506]; FBXL2 (BioGRID) [PMID 27010866, 34635651]; HEPHL1 (BioGRID) [PMID 33961781]; HERC5 (BioGRID) [PMID 35671810]; HIPK2 (BioGRID) [PMID 18809579]; HSCB (IntAct/BioGRID) [PMID 28380382]; HSP90AA1 (BioGRID) [PMID 22939624]; HSP90AB1 (IntAct) [PMID 22939624]; IDS (IntAct/BioGRID) [PMID 26186194, 28514442, 33961781]; INO80B (BioGRID) [PMID 28561026]; JTB (BIND) [PMID 10531037]; LRRC15 (BioGRID) [PMID 33961781]; MCM2 (BioGRID) [PMID 25963833]; NEDD8 (IntAct/BioGRID) [PMID 21145461]; NEURL4 (IntAct) [PMID 29426014]; NUDCD1 (IntAct) [PMID 29021621]; PAX8 (BioGRID) [PMID 31391550]; PLCD1 (BioGRID) [PMID 33961781]; PLEKHA4 (BioGRID) [PMID 31091453]; PML (BioGRID) [PMID 18809579]; PRKN (BioGRID) [PMID 35256949, 35509820]; PRPF8 (BioGRID) [PMID 28515276]; PTPDC1 (IntAct/BioGRID) [PMID 27880917, 28675297]; RBX1 (BioGRID) [PMID 12481031, 18809579, 32891887, 33504946]; RC3H2 (BioGRID) [PMID 30209976].
FBXO3 interacts with RECQL4 (BioGRID) [PMID 29229926]; RIN3 (IntAct/BioGRID) [PMID 32552912]; S100A3 (BioGRID) [PMID 33961781]; SERPINB5 (BioGRID) [PMID 33961781]; SKP1 (BIND/IntAct/DIP/BioGRID/HPRD) [PMID 10531037, 18809579, 20596027, 21516116, 22632967, 27705803 and 8 more]; SMAD1 (BIND) [PMID 15761153]; SMAD2 (BIND) [PMID 15761153]; SMAD3 (BIND) [PMID 15761153]; SMURF1 (BIND/BioGRID) [PMID 15761153, 25721664]; SNX27 (BioGRID) [PMID 34315543]; SQSTM1 (BioGRID) [PMID 33545068]; TGFBR1 (BIND) [PMID 15761153]; TNFAIP3 (BioGRID) [PMID 19615732]; TNIP3 (IntAct) [PMID 19615732]; TNS2 (BioGRID) [PMID 28675297]; TRIM29 (BioGRID) [PMID 33961781]; UBE2M (BioGRID) [PMID 28581483]; VSIG8 (BioGRID) [PMID 33961781]; ZNHIT2 (BioGRID) [PMID 28561026]; ZRANB1 (BioGRID) [PMID 33853758].
FBXO3 is in a complex with CUL1 (IntAct) [PMID 14681455, 15520277, 34445249, 35127719]; RBX1 (IntAct) [PMID 14681455, 15520277, 34445249, 35127719]; SKP1 (IntAct) [PMID 14681455, 15520277, 34445249, 35127719].